Organism: Homo sapiens
Source: Enrichr library lncHUB lncRNA Co-Expression
Set type: genes whose expression correlates most with the named gene across public RNA-seq samples
Resource: https://amp.pharm.mssm.edu/lnchub/

Genes (100):
ABCA8, ABCA9, ACVRL1, ADAM33, ADAMTS2, ADAMTS5, ADGRD1, ADIPOQ, ANGPTL2, ANGPTL5, AOC3, AQP7, BAG2, C1QA, C1QTNF2, CALHM2, CALHM5, CCDC80, CD209, CD248, CD300LG, CFD, CHRDL1, CIDEA, CIDEC,
CLEC3B, CLMP, CMKLR1, CMKLR2, CSF1, CXCL12, DCN, DDR2, DIRC1, DPT, EBF1, EBF2, ECM2, ELN, EMILIN2, EMP3, EXOSC7, F13A1, FAM180B, FBLN2, FBN1, FGF16, FGF7, FOLR2, FSTL1,
GFPT2, GRK5, GSN, HIC1, HSPA12B, HTRA3, ITGA5, JDP2, LAMA2, LAMA4, LIPE, LOXL1, LRP1, LYVE1, MAPK7, MEDAG, METRNL, MFAP4, MFAP5, MS4A4A, MYRFL, OR2Y1, OR6C74, PALM, PAMR1,
PCOLCE2, PI16, PLAC9, PLIN1, PMP22, PODN, PTGIS, PTX3, RAB23, RAB3IL1, RBP7, RECK, ROR1, SCARA5, SGCG, SIGLEC1, SNX21, SNX9, SVEP1, TGFBR3, TNXB, TRARG1, TWIST2, VEGFD, WNT10B

Gene set: NGF-AS1
